Abnormal Intestinal Absorption MP:0001666
Mus musculus, Enrichr library MGI Mammalian Phenotype Level 4 2024

Set type: genes associated with a phenotype
Resource: http://www.informatics.jax.org/

Genes (14):
- Egfr (epidermal growth factor receptor)
- Cd36 (CD36 molecule)
- Rab8a (RAB8A, member RAS oncogene family)
- Clock (clock circadian regulator)
- Slc15a1 (solute carrier family 15 (oligopeptide transporter), member 1)
- Slc43a2 (solute carrier family 43, member 2)
- Muc2 (mucin 2)
- Drd2 (dopamine receptor D2)
- Fcer2a (Fc receptor, IgE, low affinity II, alpha polypeptide)
- Phex (phosphate regulating endopeptidase homolog, X-linked)
- Slc34a3 (solute carrier family 34 (sodium phosphate), member 3)
- Gcnt3 (glucosaminyl (N-acetyl) transferase 3, mucin type)
- Hsd17b4 (hydroxysteroid (17-beta) dehydrogenase 4)
- Treh (trehalase (brush-border membrane glycoprotein))
